H2AC19 (Homo sapiens): relations recorded in curated interaction databases

H2AC19 interacts with AIM2 (IntAct/BioGRID) [PMID 25665578]; APLF (BioGRID) [PMID 33961781]; APP (BioGRID) [PMID 21244100, 21832049]; ATG13 (BioGRID) [PMID 35271311]; ATG2A (BioGRID) [PMID 35271311]; ATG3 (BioGRID) [PMID 35271311]; AURKB (BioGRID) [PMID 17914355]; BAP1 (BioGRID) [PMID 24703950]; BMI1 (BioGRID) [PMID 21179169, 21772249]; BRD3 (BioGRID) [PMID 30554943]; C16orf87 (BioGRID) [PMID 33961781]; CBL (BioGRID) [PMID 36470425]; CDK9 (BioGRID) [PMID 26209609]; CETN2 (BioGRID) [PMID 33961781]; CFDP1 (BioGRID) [PMID 33961781]; CHD1L (IntAct/DIP/BioGRID) [PMID 19666485]; CHEK1 (BioGRID) [PMID 35271311]; CORO1B (BioGRID) [PMID 35271311]; CTBP1 (IntAct) [PMID 31041561]; CTCF (HPRD) [PMID 14759373]; CTDSPL2 (BioGRID) [PMID 26674342]; CUL3 (BioGRID) [PMID 35563538]; CUL7 (BioGRID) [PMID 24711643]; DCPS (BioGRID) [PMID 29478914]; DDX3X (IntAct) [PMID 22810585].
H2AC19 interacts with DNAJC2 (BioGRID) [PMID 21179169]; DNM2 (BioGRID) [PMID 35271311]; EEA1 (BioGRID) [PMID 35271311]; EGFR (BioGRID) [PMID 26320552, 28065597]; ELK4 (IntAct/BioGRID) [PMID 31980649]; EMC9 (BioGRID) [PMID 35271311]; EPN1 (BioGRID) [PMID 35271311]; EPN2 (BioGRID) [PMID 35271311]; ESCO2 (BioGRID) [PMID 30779731]; FNBP1 (BioGRID) [PMID 35271311]; G3BP1 (IntAct/BioGRID) [PMID 19615732]; GCG (BioGRID) [PMID 30713523]; GEMIN5 (IntAct/BioGRID) [PMID 26496610]; GON4L (BioGRID) [PMID 33961781]; GRB2 (IntAct) [PMID 12577067]; H2AC21 (BioGRID) [PMID 33961781]; H2AC25 (DIP) [PMID 19666485]; H2AC4 (BioGRID) [PMID 27248496]; H2AC8 (BioGRID) [PMID 27248496]; H2AX (DIP) [PMID 19666485]; H2AZ1 (DIP/HPRD) [PMID 14759373, 19666485]; H2BC10 (IntAct/BioGRID) [PMID 25281560, 34079125]; H2BC11 (BioGRID) [PMID 33961781]; H2BC12 (DIP) [PMID 19666485]; H2BC15 (IntAct/BioGRID) [PMID 32296183].
H2AC19 interacts with H2BC21 (BioGRID) [PMID 27764250]; H2BC3 (DIP/BioGRID) [PMID 19666485, 27248496]; H2BC4 (IntAct/BioGRID) [PMID 25281560, 34079125]; H2BC6 (IntAct/BioGRID) [PMID 25281560, 34079125]; H2BC7 (IntAct/BioGRID) [PMID 25281560, 34079125]; H2BC8 (IntAct/BioGRID) [PMID 25281560, 34079125]; H3-3A (DIP) [PMID 19666485]; H3-3B (DIP) [PMID 19666485]; H3C1 (IntAct/BioGRID) [PMID 25281560, 31759698]; H3C10 (IntAct/BioGRID) [PMID 25281560, 31759698]; H3C11 (IntAct/BioGRID) [PMID 25281560, 31759698]; H3C12 (IntAct/BioGRID) [PMID 25281560, 31759698]; H3C2 (IntAct/BioGRID) [PMID 25281560, 31759698]; H3C3 (IntAct/BioGRID) [PMID 25281560, 31759698]; H3C4 (IntAct/BioGRID) [PMID 25281560, 31759698]; H3C6 (IntAct/BioGRID) [PMID 25281560, 31759698]; H3C7 (IntAct/BioGRID) [PMID 25281560, 31759698]; H3C8 (IntAct/BioGRID) [PMID 25281560, 31759698]; H4C1 (BioGRID) [PMID 27248496]; H4C11 (BioGRID) [PMID 27248496]; H4C12 (BioGRID) [PMID 27248496]; H4C13 (BioGRID) [PMID 27248496]; H4C14 (BioGRID) [PMID 27248496]; H4C15 (BioGRID) [PMID 27248496]; H4C16 (BioGRID) [PMID 27248496].
H2AC19 interacts with H4C2 (BioGRID) [PMID 27248496]; H4C3 (BioGRID) [PMID 27248496]; H4C4 (BioGRID) [PMID 27248496]; H4C5 (BioGRID) [PMID 27248496]; H4C6 (BioGRID) [PMID 27248496]; H4C8 (BioGRID) [PMID 27248496]; H4C9 (BioGRID) [PMID 27248496]; HDAC1 (BioGRID) [PMID 21179169]; HEXIM1 (BioGRID) [PMID 29845934]; HMG20A (BioGRID) [PMID 33961781]; HMGA1 (BioGRID) [PMID 35271311]; HMGB1 (IntAct/BioGRID) [PMID 29721183]; HNF4A (BIND) [PMID 14988562]; HNRNPD (BioGRID) [PMID 26318153]; HSPA1A (BioGRID) [PMID 32687490]; HSPA1B (BioGRID) [PMID 32687490]; HSPA7 (BioGRID) [PMID 32687490]; IL33 (BioGRID) [PMID 18688256]; IPO9 (BioGRID) [PMID 33961781]; KPNA1 (HPRD) [PMID 14759373]; KPNA3 (HPRD) [PMID 14759373]; KPNA4 (IntAct) [PMID 22810585]; LARP7 (BioGRID) [PMID 29845934]; LIN28A (IntAct) [PMID 34816099]; LMNA (HPRD) [PMID 14759373].
H2AC19 interacts with LRRK2 (IntAct) [PMID 24725412]; MAD2L1BP (BioGRID) [PMID 33961781]; MAP1B (BioGRID) [PMID 35777956]; MAP4K4 (BioGRID) [PMID 35271311]; MAPK8 (BioGRID) [PMID 26496610]; MCM10 (BioGRID) [PMID 35271311]; MCM2 (BioGRID) [PMID 25963833, 33961781]; MCM4 (BioGRID) [PMID 33961781]; MCM5 (BioGRID) [PMID 25963833]; MEN1 (BioGRID) [PMID 14992727]; MEPCE (BioGRID) [PMID 29845934]; MIER1 (BioGRID) [PMID 33961781]; MMS22L (BioGRID) [PMID 33961781]; MRPS9 (BioGRID) [PMID 33961781]; MSL2 (BioGRID) [PMID 21726816]; MYO1E (BioGRID) [PMID 35271311]; NCK1 (BioGRID) [PMID 35271311]; NCKAP1 (BioGRID) [PMID 35271311]; NECAP1 (BioGRID) [PMID 35271311]; NEK4 (IntAct/BioGRID) [PMID 25798074]; NOC2L (BioGRID) [PMID 16322561]; NPM1 (HPRD) [PMID 14759373]; NR2C2 (BioGRID) [PMID 30463901]; NUCKS1 (BioGRID) [PMID 35271311]; NUMA1 (BioGRID) [PMID 35271311].
H2AC19 interacts with NUP43 (BioGRID) [PMID 37689310]; OBSL1 (BioGRID) [PMID 24711643]; PAFAH1B1 (BioGRID) [PMID 37689310]; PARP1 (DIP/BioGRID/HPRD) [PMID 14759373, 19666485, 20525793]; PARP2 (DIP/BioGRID) [PMID 19666485, 33961781]; PDHA1 (IntAct/BioGRID) [PMID 29128334]; PDZD8 (BioGRID) [PMID 35271311]; PHF14 (BioGRID) [PMID 33961781]; PICALM (BioGRID) [PMID 35271311]; PINK1 (BioGRID) [PMID 31300519]; PPM1G (BioGRID) [PMID 33961781, 35271311]; PRKACB (BioGRID) [PMID 34244791]; PRKCB (IntAct/BioGRID) [PMID 31980649]; PRMT6 (BioGRID) [PMID 23349634]; RBBP4 (BioGRID) [PMID 35271311]; RBX1 (BioGRID) [PMID 30349055]; RC3H1 (BioGRID) [PMID 30209976]; RC3H2 (BioGRID) [PMID 30209976]; RCC1 (HPRD) [PMID 11375490]; RNF168 (BioGRID) [PMID 21041483, 28406400]; RNF169 (BioGRID) [PMID 28406400]; RNF2 (BioGRID) [PMID 21179169, 21772249, 24457600]; RNF20 (BioGRID) [PMID 21443952]; RPA3 (DIP) [PMID 19666485]; RPL26L1 (BioGRID) [PMID 33961781].
H2AC19 interacts with RPS6KA4 (BioGRID) [PMID 35271311]; RUVBL2 (BioGRID) [PMID 35271311]; SET (HPRD) [PMID 14759373]; SLFN11 (BioGRID) [PMID 33536335]; SMARCB1 (IntAct) [PMID 31759698]; SNRNP40 (BioGRID) [PMID 37689310]; SRRM1 (BioGRID) [PMID 16159877]; SSRP1 (BioGRID) [PMID 33961781]; SSU72 (IntAct/BioGRID) [PMID 27880917]; SUPT16H (BioGRID) [PMID 33961781]; SUZ12 (BioGRID) [PMID 24457600]; TBL1X (BioGRID) [PMID 12628926]; TONSL (BioGRID) [PMID 33961781]; TOP2A (HPRD) [PMID 14759373]; TRIM41 (BioGRID) [PMID 33961781]; TRIM67 (BioGRID) [PMID 36215168]; UBC (BioGRID) [PMID 28190767]; UBE2H (HPRD) [PMID 8543049]; USP16 (BioGRID) [PMID 17914355]; USP21 (BioGRID) [PMID 21179169]; VIRMA (BioGRID) [PMID 29507755]; VPS8 (BioGRID) [PMID 35271311]; WDR76 (BioGRID) [PMID 27248496, 31353912]; WWOX (BioGRID) [PMID 24550385]; XPC (BioGRID) [PMID 33961781].
H2AC19 interacts with XRCC5 (DIP) [PMID 19666485]; XRCC6 (DIP) [PMID 19666485].
H2AC19 is in a complex with CTCF (CORUM) [PMID 14759373]; H2AZ1 (CORUM) [PMID 14759373]; KPNA1 (CORUM) [PMID 14759373]; KPNA3 (CORUM) [PMID 14759373]; LMNA (CORUM) [PMID 14759373]; NPM1 (CORUM) [PMID 14759373]; PARP1 (CORUM) [PMID 14759373]; TOP2A (CORUM) [PMID 14759373].